Organism: Homo sapiens
Source: miEAA, NPInter mature

microRNAs (7):
- hsa-miR-1285-3p
- hsa-miR-150-3p
- hsa-miR-27a-3p
- hsa-miR-27b-3p
- hsa-miR-3192-5p
- hsa-miR-541-3p
- hsa-miR-612

microRNA set: STX1A
